# negative regulation of DNA methylation-dependent heterochromatin formation

Organism: Sus scrofa
Source: Gene Ontology annotations
Aspect: biological process
Evidence codes: IEA electronic annotation

Any process that decreases the rate, frequency, or extent of DNA methylation-dependent heterochromatin formation.

Genes annotated directly (2):
- DNMT3L (DNA methyltransferase 3 like): involved in, IEA
- KMT2A (lysine methyltransferase 2A): involved in, IEA

Identifier: GO:0090310
Synonyms: negative regulation of DNA methylation-dependent heterochromatin assembly
Parent terms: is a negative regulation of heterochromatin formation
Regulates: negatively regulates DNA methylation-dependent constitutive heterochromatin formation
